Rotavirus C nonstructural protein 3 (gene: NSP3)
Homo sapiens, Enrichr library Virus-Host PPI P-HIPSTer 2020

Set type: human proteins that interact, or are predicted to interact, with a virus or viral protein
Resource: http://phipster.org/

Genes (38):
FN1 RAD23B STAT1 BRCA1 STAU1 HSPA5 SUMO1 TP53 A1CF APP YWHAE YWHAH YWHAZ MRPL44 EP300 ENO1 ITGA4 ELAVL1 VARS1 GRB2 PRKRA CSNK2A1 UBC SFN PFAS
NPM1 DHX9 ADAR STAU2 VCP YWHAB SRC YWHAQ STAT3 CDK2 SUMO2 YWHAG ESR1
